# Carcinoma basal cell

Organism: Homo sapiens
Source: miEAA, MNDR precursor

microRNAs (24):
hsa-mir-662 hsa-mir-146a hsa-mir-455 hsa-mir-140 hsa-mir-1236 hsa-mir-619 hsa-mir-545 hsa-mir-769 hsa-mir-542 hsa-mir-641 hsa-mir-589 hsa-mir-139 hsa-mir-627 hsa-mir-582 hsa-mir-511 hsa-mir-935 hsa-mir-1247 hsa-mir-1180 hsa-mir-1287 hsa-mir-635 hsa-mir-611 hsa-mir-600 hsa-mir-654 hsa-mir-183
